Gene set: social behavior
Species: Homo sapiens
Database: Harmonizome dataset GO Biological Process Annotations 2015
Description: Behavior directed towards society, or taking place between members of the same species. Occurs predominantly, or only, in individuals that are part of a group. (Gene Ontology, GO_0035176)
Link: http://amigo.geneontology.org/amigo/term/GO:0035176
Set type: biological process

Genes (42):
ANXA7, AVP, AVPR1A, CHRNB2, CLN8, CNTNAP2, DLG4, DNAJC9, DRD3, DRD4, DVL1, EIF4EBP2, GNB1L, GRID1, GRIN1, HRAS, HTT, KRAS, MAPK8IP2, MECP2, MKKS, MSS51, NLGN3, NLGN4X, NLGN4Y,
NR2E1, NRXN1, NRXN2, NRXN3, OXT, OXTR, PPP3CB, PTEN, SHANK1, SHANK2, SHANK3, SLC6A4, TAAR5, TBX1, TH, UCN, VPS13A
